Organism: Drosophila melanogaster
Source: FlyEnrichr library KEGG 2019
Set type: genes taking part in a curated pathway

Genes (65):
RpL37-2 RpS20 5SrRNA:CR33364 RpL24-like mRpS21 5SrRNA:CR33361 RpS30 18SrRNA:CR45841 RpS13 RpS11 5SrRNA:CR33451 RpS12 5SrRNA:CR33354 5SrRNA:CR33365 5SrRNA:CR33369 RpL31 RpL29 RpL7 RpS16 RpL4 RpS24 RpL38 5SrRNA:CR33367 RpL22 RpL39
5SrRNA:CR33449 RpL3 RpL9 RpS10a RpS10b 5SrRNA:CR33450 5SrRNA:CR33353 RpL30 5SrRNA:CR33452 RpL13A RpL28 RpL24 5SrRNA:CR33358 RpL26 RpS15 5SrRNA:CR33355 RpL10Ab RpL5 RpL6 RpL21 5.8SrRNA:CR40454 5SrRNA:CR33366 RpS18 RpS23 RpS21
RpS17 RpL35 RpL27 RpL10Aa 5SrRNA:CR33357 RpL36 RpS25 RpL23 sta 5SrRNA:CR33368 RpL8 5SrRNA:CR33359 RpL37-1 RpL37A RpL32

Gene list: Ribosome
